Organism: Homo sapiens
Source: Gene Ontology annotations
Aspect: biological process
Evidence codes: ISS sequence or structural similarity

Genes annotated directly (1):
- PAX2 (paired box 2): involved in, ISS

GO term: positive regulation of optic nerve formation
Any process that activates or increases the frequency, rate or extent of optic nerve formation.
Identifier: GO:2000597
Parent terms: is a positive regulation of developmental process; is a regulation of optic nerve formation
Regulates: positively regulates optic nerve formation
